# TULP4

Organism: Homo sapiens
Source: miEAA, NPInter mature

microRNAs (50):
hsa-miR-103a-2-5p hsa-miR-107 hsa-miR-1255a hsa-miR-1255b-5p hsa-miR-137-3p hsa-miR-181a-3p hsa-miR-181b-5p hsa-miR-181c-3p hsa-miR-181d-5p hsa-miR-194-5p hsa-miR-1976 hsa-miR-2052 hsa-miR-2053 hsa-miR-21-3p hsa-miR-221-3p hsa-miR-222-3p hsa-miR-25-3p hsa-miR-28-3p hsa-miR-30a-3p hsa-miR-30b-3p hsa-miR-30c-1-3p hsa-miR-30d-3p hsa-miR-30e-3p hsa-miR-3133 hsa-miR-3163
hsa-miR-32-3p hsa-miR-33a-3p hsa-miR-33b-3p hsa-miR-363-3p hsa-miR-367-3p hsa-miR-373-3p hsa-miR-374c-5p hsa-miR-377-3p hsa-miR-4261 hsa-miR-4262 hsa-miR-485-3p hsa-miR-495-3p hsa-miR-532-3p hsa-miR-545-3p hsa-miR-548d-3p hsa-miR-548p hsa-miR-591 hsa-miR-610 hsa-miR-616-3p hsa-miR-655-3p hsa-miR-7-1-3p hsa-miR-7-2-3p hsa-miR-922 hsa-miR-92a-1-5p hsa-miR-92b-3p
